Gene group: Glycoprotein hormone subunits
Species: Homo sapiens
Database: HGNC gene groups
Description: References: PMID:12089349.
Identifier: HGNC group 1896

Members (12):
CGA CGB1 CGB2 CGB3 CGB5 CGB7 CGB8 FSHB GPHA2 GPHB5 LHB TSHB
